DisGeNET Gene-Phenotype Associations
Organism: Homo sapiens
Source: Harmonizome
Gene-phenotype associations sourced from curated repositories, GWAS catalogues, animal models and the scientific literature

Triiodothyronine Measurement: AGBL1, EPHB2, ERBB4, MAPK12, PRKCE, RAB38
Catalase Measurement: CAT
Sucking Reflex: NGLY1
Glucagon Measurement: SERPINA1, SPON1
Neoplasm Seeding: CDH1
Acylcarnitines Measurement: ACADL, PPID, SLC16A9, SLC22A16, SLC22A4
Finger Syndactyly: BHLHA9, GLI3, HOXD13, LMBR1, RTTN, SALL1
  Webbing or fusion of the fingers, involving soft parts only or including bone structure. Bony fusions are revered to as bony Syndactyly if the fusion occurs in a radio-ulnar axis. Fusions of bones of the fingers in a proximo-distal axis are refered to as Symphalangism. (Human Phenotype Ontology, HP_0006101)
Leptin Measurement: COBLL1, DOCK2, FTO, GCKR, SPTB
Brainstem Dysplasia: INPP5E, MACF1, RPGRIP1L, SMG9, TMEM216
  A developmental structural anomaly of the stalk-like part of the brain that comprises the midbrain (aka mesencephalon), the pons (aka pons Varolii), and the medulla oblongata, and connects the cerebral hemispheres with the cervical spinal cord. (Human Phenotype Ontology, HP_0002508)
Proline Measurement: PRODH
Small Toe: DYNC1H1
Tooth Absent: ATP1A3, HUWE1, SBDS, TSPEAR
Taste Salty: SCNN1B, TAS1R1, TAS1R2, TAS1R3
Toothache: IL1B, MC1R, NPY1R, TRPM8
Leucine Measurement: NAV3, PRODH
Platelet Anisocytosis: ACTN1, ITGA2B, ITGB3
Atrial Arrhythmia: EMD, NPPA, TNNI3K
Feeling Nervous: GPT
Small Eyes: WDR19
Thyroglobulin Measurement: ST6GAL1
Alanine Measurement: ASPG, DLGAP1, PRODH
Language Problems: ARSD, EFS, POLR3E, SHC2
Caudal Appendage: COLEC10, COLEC11, DCHS1, FAT4, MASP1, TRPV4
  The presence of a tail-like skin appendage located adjacent to the sacrum. (Human Phenotype Ontology, HP_0002825)
Absent Hallux: GLI3
  Aplasia of the hallux, that is, a development defect such that the big toe does not develop. (Human Phenotype Ontology, HP_0012386)
Vitamin Measurement: FIGN, TM6SF2, ZPR1
Cardiac Cirrhosis: AFP
P-Selectin Measurement: SELP
Palmar Pit: ATP2A2, PTCH1, PTCH2, SUFU
Small Finger: IHH
Speech Dysfunction: GRIN2A
